Phenotype: embryonic hypopharynx
Species: Drosophila melanogaster
Database: FlyBase phenotype annotations (phenotypic class, or the anatomical structure affected)
Description: Roof of the embryonic pharynx.
Identifier: FBbt:00005613
Parent terms: is a hypopharynx; part of embryonic foregut

Genes whose perturbation gives this phenotype (2):
- mam (mastermind): mam<5> PMID:28305500
- N (Notch): N<3> PMID:28305500
